# Pc (Polycomb)

Organism: Drosophila melanogaster
Source: TransmiR v3, ChIP-seq

Level 1: binding at a predicted promoter (171):
dme-bantam, dme-let-7, dme-mir-10, dme-mir-100, dme-mir-1001, dme-mir-1003, dme-mir-1005, dme-mir-1006, dme-mir-1007, dme-mir-1008, dme-mir-1010, dme-mir-1012, dme-mir-1013, dme-mir-1015, dme-mir-1016, dme-mir-10404, dme-mir-11, dme-mir-11182, dme-mir-12, dme-mir-125, dme-mir-13b-2, dme-mir-14, dme-mir-184, dme-mir-190, dme-mir-193,
dme-mir-2279, dme-mir-2281, dme-mir-2282, dme-mir-2283, dme-mir-2489, dme-mir-2492, dme-mir-2493, dme-mir-2494, dme-mir-2495, dme-mir-2496, dme-mir-2497, dme-mir-2498, dme-mir-2500, dme-mir-2501, dme-mir-252, dme-mir-2535b, dme-mir-263a, dme-mir-275, dme-mir-276a, dme-mir-276b, dme-mir-277, dme-mir-278, dme-mir-279, dme-mir-281-1, dme-mir-281-2,
dme-mir-282, dme-mir-283, dme-mir-2a-1, dme-mir-2a-2, dme-mir-2b-1, dme-mir-2b-2, dme-mir-303, dme-mir-304, dme-mir-305, dme-mir-306, dme-mir-307a, dme-mir-308, dme-mir-310, dme-mir-311, dme-mir-312, dme-mir-313, dme-mir-315, dme-mir-317, dme-mir-318, dme-mir-31a, dme-mir-33, dme-mir-34, dme-mir-3641, dme-mir-3642, dme-mir-3643,
dme-mir-3644, dme-mir-3645, dme-mir-375, dme-mir-4910, dme-mir-4911, dme-mir-4912, dme-mir-4913, dme-mir-4914, dme-mir-4915, dme-mir-4918, dme-mir-4940, dme-mir-4942, dme-mir-4943, dme-mir-4944, dme-mir-4945, dme-mir-4946, dme-mir-4947, dme-mir-4948, dme-mir-4949, dme-mir-4951, dme-mir-4952, dme-mir-4953, dme-mir-4954, dme-mir-4955, dme-mir-4956,
dme-mir-4957, dme-mir-4958, dme-mir-4959, dme-mir-4960, dme-mir-4961, dme-mir-4962, dme-mir-4964, dme-mir-4965, dme-mir-4967, dme-mir-4968, dme-mir-4969, dme-mir-4970, dme-mir-4971, dme-mir-4972, dme-mir-4974, dme-mir-4975, dme-mir-4977, dme-mir-4978, dme-mir-4980, dme-mir-4981, dme-mir-4983, dme-mir-4984, dme-mir-4985, dme-mir-4987, dme-mir-7,
dme-mir-79, dme-mir-8, dme-mir-87, dme-mir-92a, dme-mir-92b, dme-mir-9369, dme-mir-9370, dme-mir-9371, dme-mir-9372, dme-mir-9373, dme-mir-9374, dme-mir-9375, dme-mir-9377, dme-mir-9378, dme-mir-9379, dme-mir-9380, dme-mir-9382, dme-mir-9383, dme-mir-9384, dme-mir-9385, dme-mir-9388, dme-mir-965, dme-mir-966, dme-mir-967, dme-mir-970,
dme-mir-972, dme-mir-973, dme-mir-974, dme-mir-980, dme-mir-982, dme-mir-986, dme-mir-988, dme-mir-991, dme-mir-992, dme-mir-993, dme-mir-994, dme-mir-995, dme-mir-996, dme-mir-997, dme-mir-998, dme-mir-999, dme-mir-9a, dme-mir-9b, dme-mir-9c, dme-mir-iab-4, dme-mir-iab-8
